proteasome accessory complex
Drosophila melanogaster, Gene Ontology annotations

A protein complex, that caps one or both ends of the proteasome core complex and regulates entry into, or exit from, the proteasome core complex.

Identifier: GO:0022624
Parent terms: is a protein-containing complex; part of proteasome complex; part of intracellular anatomical structure
Child terms with annotated genes: proteasome regulatory particle (27); proteasome activator complex (1)
Aspect: cellular component
Evidence codes: IEA electronic annotation

Genes annotated directly (1):
- Rpn1 (Regulatory particle non-ATPase 1): part of, IEA

Further genes annotated to more specific terms (27):
- Rpt4R (Regulatory particle triple-A ATPase 4-related)
- Rpt3R (Regulatory particle triple-A ATPase 3-related)
- Rpn2 (Regulatory particle non-ATPase 2)
- Rpn12R (Regulatory particle non-ATPase 12-related)
- Rpn11 (Regulatory particle non-ATPase 11)
- Rpt4 (Regulatory particle triple-A ATPase 4)
- Rpn3 (Regulatory particle non-ATPase 3)
- REG (Proteasome regulator gamma)
- Uch-L5R (Uch-L5-related)
- Rpt6R (Regulatory particle triple-A ATPase 6-related)
- Rpn13R (Regulatory particle non-ATPase 13-related)
- Rpt1 (Regulatory particle triple-A ATPase 1)
- Rpn12 (Regulatory particle non-ATPase 12)
- Rpt5 (Regulatory particle triple-A ATPase 5)
- Rpn5 (Regulatory particle non-ATPase 5)
- Rpn10 (Regulatory particle non-ATPase 10)
- Rpn9 (Regulatory particle non-ATPase 9)
- Rpn6 (Regulatory particle non-ATPase 6)
- Rpn7 (Regulatory particle non-ATPase 7)
- Rpt3 (Regulatory particle triple-A ATPase 3)
- Rpn8 (Regulatory particle non-ATPase 8)
- Rpt2 (Regulatory particle triple-A ATPase 2)
- Sem1 (Suppressor of exocyst mutations 1)
- CG9588 (uncharacterized protein)
- Rpn13 (Regulatory particle non-ATPase 13)
- Uch-L5 (Ubiquitin carboxy-terminal hydrolase L5)
- Rpt6 (Regulatory particle triple-A ATPase 6)
